microRNA set: B3GAT1
Species: Homo sapiens
Database: miEAA, NPInter mature

microRNAs (11):
- hsa-miR-449a
- hsa-miR-449b-3p
- hsa-miR-544b
- hsa-miR-34a-3p
- hsa-miR-18a-3p
- hsa-miR-525-3p
- hsa-miR-760
- hsa-miR-34c-3p
- hsa-miR-874-3p
- hsa-miR-524-3p
- hsa-miR-1200
